Transcription factor: ZNF32 (zinc finger protein 32)
Species: Homo sapiens
Database: ChEA3 tissue library, circulatory
Content: genes co-expressed with the factor in samples of this tissue

Co-expressed genes (300):
JTB, RPL32P29, RPS11, RPS3A, RPS10, SNAPIN, RPS20, ERP29, RPL12, RPS7, ARMCX6, RNF181, PTRHD1, AKR1A1, CZIB, MGMT, RPL39, RPL18, IGBP1, NUDT2, OXSM, PFDN5, GABARAP, BOD1, RPS15A,
PRDX4, RPL10A, LCMT1, RPL17, SSR4, RPS18, RPL13A, PHB2, COMMD7, LTAP1, ATRAID, RPL7A, ARL6IP4, UFC1, ING4, CHMP2A, DCTN3, TRAPPC3, ZDHHC3, EBPL, EEF1B2, NDUFB10, RPS17, DIABLO, PSMB4,
NAXE, RPS5, RPS12, ERGIC3, TST, TRIR, TMEM219, NNMT, SNX17, RPL32, RPL9P8, ADPRM, RPS2P5, QARS, BDH2, IFT52, RPL18A, SUPT4H1, COX4I1, SSR2, DRG1, UBA52, TMEM14C, EIF3K, SERPINB6,
EEF1G, BCL7C, OAZ1, UXT, METTL23, JAGN1, NPRL2, SURF1, NAXD, NT5C3B, MZT2B, MAF1, PHPT1, RTKN, RBM4, EEF1D, RPL19, OS9, POLR2G, EIF3H, CLTA, ATP5PO, BLOC1S1, RPLP0, KLHDC3,
IMP3, EIF4EBP1, RAB4A, SLC41A3, RPS4X, IFT20, DCTN2, RFXANK, NSMCE1, RPS13, MAGED2, NELFE, IFTAP, FAU, CHCHD2, ATP5F1C, RPL29, BUD31, ALKBH7, TTLL1, CNPY3, LAMTOR4, SEPTIN5, VIPAS39, HAX1,
SSU72, TMEM185A, RPL35, TINF2, BRK1, SNUPN, ALKBH3, COQ5, EIF3F, EIF3G, ATP5MJ, TEX264, IFT43, ZNF416, MRPL53, RPS8, PXMP2, MRPL43, GMPR2, FUNDC2, CDIPT, DYNLL1, RPL10, FAM89B, PPIB,
ZNF211, BACC1, RPL27, MED8, SAMM50, PSMD4, BEX2, SAT2, CFAP20, CNPY2, ARF5, SARS1, EDEM2, HDAC3, SRRM3, ISCU, STX5, RACK1, UNC50, GRHPR, COMMD3, WHR1, WDR83OS, FLYWCH2, RPL11,
GSTK1, BTBD6, ISOC2, GMDS, C1orf122, TBCB, RTF2, VDAC2, CUEDC2, DMAC1, R3HCC1, NDUFB11, COPRS, ZNF263, SF3B5, ID3, TMEM42, RPS26, GPANK1, AIP, C8orf58, EIF2D, PPP1R14B, TMEM9, UBE2F,
MMP28, LAMTOR1, MAEA, GLT8D1, DDOST, MRPL45, SYS1, CD2BP2, EIF4E2, MYL6B, ZSCAN26, MRPL11, SERGEF, MRPL40, FIBP, EIF3D, C14orf119, RPL26, ZNF222, CTDSP1, ADCK2, RP11-313P13.4, RPL23, STYXL1, MVB12A,
PEBP1, THYN1, TMEM205, RPS3, SNX3, ZMYND12, CIAO2B, NDUFA11, NAA38, TMED1, PRKAG1, MYG1, MIF, DGCR6L, PPM1M, RNF187, RPL30, POLE4, PDCD2, CAPNS1, AP2S1, CTSF, CHLSN, HTRA2, ATP5PB,
HACL2, HINT2, GET3, NAA10, UBE2E3, GP1BB, MICU1, SQOR, RPL6, PHF23, RAB32, ERMAP, DAD1, SDHAF1, CCNQ, UBXN1, COG4, EMC3, ETHE1, RNF185, SEC13, NTAN1, FAM220A, SLC39A1, MRPS18A,
APOM, SSNA1, SPIN2B, RPS14, TMEM141, UNC119, PSMD8, NDUFA2, WBP1, EVA1B, ARPC1A, STX10, LRRC75A, PDCD6, BFAR, NRBP1, MRPS11, STK16, DHRS4L2, TMED3, IST1, BTF3L4P2, SMIM26, SHMT2, RNF130
